Organism: Homo sapiens
Source: Enrichr library ARCHS4 TFs Coexp
Set type: genes whose expression correlates most with the named gene across public RNA-seq samples
Resource: http://amp.pharm.mssm.edu/archs4

Genes (299):
ABC7-42404400C24.1, ABCB9, AC012454.4, AC016712.1, AC073065.3, AC092646.2, AC110926.4, AC111200.2, AC156455.2, ACBD7, ACTG1P9, ADAM29, ADAMTS4, ADAMTSL3, ADGRD2, AFG2A, AL354828.2, ALG11, ALG14, ANKRD62, AP006285.1, AP006285.2, AP4S1, APOOL, ASB18,
ASB3, ASTN2, ATP1A4, BNIP3P28, BTBD7P1, C12orf60, C1orf167, C2CD3, C2orf81, C2orf92, C4orf36, C5AR2, CA5A, CATIP, CATSPERG, CCDC122, CCDC150, CCDC30, CCDC90B, CCNB3P1, CDKL5, CEACAM22P, CFAP69, CFAP74, CFAP92,
CFAP97D1, CHST12, CLN5, CMB9-22P13.1, CNKSR3, CRX, CRYBB2P1, CTC-281F24.3, CTD-2521M24.4, CTD-2554C21.2, CYB5R5, CYSLTR1, DHODH, DISP2, EFCAB11, EFCAB12, EFCAB6, F2RL3, FAAP24, FAM153CP, FAM221A, FAM228B, FBXL18, FBXO27, FBXO48,
FER1L5, FRK, FSIP2, FTO, GALR1, GEMIN6, GLB1L3, GNRHR2, GPR137C, GRAMD4P3, GRM6, GSTO2, GSTT4, GTF2IP7, GTF2IRD2, GYG2P1, HCAR1, HELB, HERC2P5, HERC2P8, HINFP, HMGB1P39, HMGB1P8, HNRNPA1P54, HTN1,
HTN3, HTRA4, HYKK, HYPK, IDO2, INO80C, INTU, IZUMO2, KB-1980E6.2, KCNE4, KCNG4, KCNJ5, KCNV1, KCTD19, KIF6, KIR3DX1, KPNA5, LA16C-431H6.6, LCTL, LDHAL6CP, LHFPL5, LINC02210, LINC02898, LINC03042, LRMDA,
LRRC36, LRRC57, LRTOMT, LYPD5, LYRM7, MAB21L3, MARVELD2, MAS1, MCF2L2, MDS2, METTL2B, MGAT4C, MIPOL1, MOGAT3, MORN3, MPLKIP, MPV17L, MRPS17P1, MTCO1P25, MTND4P30, MTO1, MYLK3, NEDD4, NEK8, NKAP,
NMNAT1, NOTO, NPFFR1, NSRP1, NUBPL, NUGGC, ODF2L, OLA1P3, OR4A14P, OR7D2, ORC4, P2RX5-TAX1BP3, PCDHA4, PCDHA9, PCDHB1, PCDHGA6, PDCD6IPP2, PDE11A, PDE4C, PDZD7, PGBD4, PIGP, PKD1L2, PLA2G4C, PLEKHD1,
POLN, PPP5D1P, PRR19, PYROXD1, RAD51D, RIC3, RILPL1, RNFT2, RP11-111M22.2, RP11-153M7.3, RP11-15G8.1, RP11-229P13.2, RP11-231P20.2, RP11-286N22.8, RP11-2I17.1, RP11-339B9.1, RP11-44F14.1, RP11-484L7.1, RP11-551L14.4, RP11-570L14.1, RP11-586D19.1, RP11-617J18.1, RP11-74M13.4, RP11-804M7.1, RP5-1000K24.2,
RPAP2, RPP14, RPS4XP5, RPS6KA5, RUFY2, SCLY, SENP7, SEPTIN14, SHISA9, SLC25A16, SLC26A8, SLC35E3, SLC52A1, SLC60A2, SLC9A4, SPATA17, SPATA6L, SPINK9, SPIRE2, SPRYD4, SRGAP1, SSTR2, STRC, SUZ12P1, TCAF2,
TCEANC2, TERB1, TLCD2, TMC7, TMEM105, TMEM116, TMEM145, TMEM192, TMEM212, TMEM213, TMEM266, TMEM68, TOGARAM2, TPTE2P2, TRIM72, TRIM73, TRMT10B, TSLIG3C, UBXN2A, UQCRHL, USHBP1, VENTXP4, WDPCP, WFDC1, WTIP,
XKR9, XPNPEP3, YWHAQP5, ZBTB25, ZBTB8A, ZBTB8B, ZC3H11D, ZC3H8, ZDHHC15, ZKSCAN3, ZNF169, ZNF26, ZNF264, ZNF283, ZNF320, ZNF333, ZNF347, ZNF37A, ZNF37BP, ZNF382, ZNF383, ZNF396, ZNF397, ZNF430, ZNF431,
ZNF506, ZNF527, ZNF548, ZNF556, ZNF562, ZNF665, ZNF667, ZNF674, ZNF70, ZNF713, ZNF716, ZNF726, ZNF774, ZNF785, ZNF791, ZNF793, ZNF8, ZNF814, ZNF835, ZNF850, ZNF891, ZNF969P, ZNF99, ZSCAN30

Gene set: ZNF829 human tf ARCHS4 coexpression
